Organism: Dictyostelium discoideum
Source: Gene Ontology annotations
Aspect: cellular component
Evidence codes: IBA biological aspect of ancestor; IEA electronic annotation

Genes annotated directly (4):
- DDB_G0281623 (eukaryotic initiation factor 4 gamma, middle domain-containing protein): part of, IBA
- DDB_G0283313 (RmlC-like cupin family protein): part of, IBA
- magoh (mago nashi protein): part of, IEA
- rbm8A (RNA recognition motif-containing protein RRM): part of, IBA

GO term: exon-exon junction complex
A multi-subunit complex deposited by the spliceosome upstream of messenger RNA exon-exon junctions. The exon-exon junction complex provides a binding platform for factors involved in mRNA export and nonsense-mediated mRNA decay.
Identifier: GO:0035145
Synonyms: EJC; exon junction complex
Parent terms: is a nuclear protein-containing complex
Child terms with annotated genes: exon-exon junction subcomplex mago-y14 (1)
